# IMD-0354

Organism: Homo sapiens
Source: Probes & Drugs

Targets (13):
- P2RX1 (purinergic receptor P2X 1): cellular pActivity 5.84
- TMPRSS4 (transmembrane serine protease 4): biochemical pActivity 4.96
- RORC (RAR related orphan receptor C): biochemical pActivity 6.05
- KMT2A (lysine methyltransferase 2A): biochemical pActivity 5.03
- MAP4K5 (mitogen-activated protein kinase kinase kinase kinase 5): biochemical pActivity 5.83
- MEN1 (menin 1): biochemical pActivity 5.03
- KDR (kinase insert domain receptor): biochemical pActivity 5.5
- P2RX4 (purinergic receptor P2X 4): cellular pActivity 6.81
- FLT3 (fms related receptor tyrosine kinase 3): biochemical pActivity 6.1
- IKBKB (inhibitor of nuclear factor kappa B kinase subunit beta): inhibitor; cellular pActivity 6.66; drug target
- P2RX7 (purinergic receptor P2X 7): cellular pActivity 6.76
- CHUK (component of inhibitor of nuclear factor kappa B kinase complex): biochemical pActivity 6.6
- MYLK (myosin light chain kinase): biochemical pActivity 5.49
